Compound: PD227161
Species: Homo sapiens
Database: Probes & Drugs

Targets (5):
- FBXO3 (F-box protein 3): biochemical pActivity 4.7
- FFP: biochemical pActivity 4.3
- KDM4C (lysine demethylase 4C): biochemical pActivity 5.18
- KMT2A (lysine methyltransferase 2A): biochemical pActivity 5.3
- MEN1 (menin 1): biochemical pActivity 5.3
